Organism: Homo sapiens
Source: miEAA, miRTarBase mature

microRNAs (3):
hsa-miR-378a-3p, hsa-miR-4282, hsa-miR-4709-3p

microRNA set: ZNF239
